Organism: Drosophila melanogaster
Source: Alliance of Genome Resources curated wild-type expression

Genes expressed here (3):
- Cyt-b5 (Cytochrome b5): (adult stage, in situ reporter) PMID:8725239
- Lk (Leucokinin): (adult stage, in situ reporter) PMID:19941006; (adult stage, immunohistochemistry) PMID:19941006
- Akh (Adipokinetic hormone): (adult stage, RNA in situ) PMID:15166157; (adult stage, immunohistochemistry) PMID:15166157; 2 more

Structure: adult corpus cardiacum
Corpus cardiacum of the adult. It develops from the larval corpus cardiacum, which migrates posteriorly during metamorphosis (Dai and Gilbert, 1991). It is located ventral to the corpus allatum, dorsal to the esophagus and anterior to the proventriculus and it forms a complex with the hypocerebral ganglion (Nassel and Zandawala, 2020). It is connected to the brain by the nervi corporis cardiaci, which carry axons of secretory neurons that release neuropeptides in this location (Dirksen et al., 2008). It also produces Adipokinetic hormone and Limostatin (Lee and Park, 2004; Nassel and Zandawala, 2020).
Identifier: FBbt:00003216
Synonyms: CCA
Parent terms: is a corpus cardiacum; part of adult retrocerebral complex
